# oxidative stress-induced premature senescence

Organism: Macaca mulatta
Source: Gene Ontology annotations
Aspect: biological process
Evidence codes: IEA electronic annotation; ISS sequence or structural similarity

A cellular senescence process associated with the dismantling of a cell as a response to oxidative stress, e.g. high levels of reactive oxygen species, such as superoxide anions, hydrogen peroxide, and hydroxyl radicals.

Genes annotated directly (3):
- WNT16 (Wnt family member 16): involved in, IEA
- PLA2R1 (phospholipase A2 receptor 1): involved in, IEA; ISS
- TP53 (tumor protein p53): involved in, IEA

Identifier: GO:0090403
Parent terms: is a stress-induced premature senescence; part of cellular response to oxidative stress
